Organism: Sus scrofa
Source: Gene Ontology annotations
Aspect: biological process
Evidence codes: IEA electronic annotation

Genes annotated directly (1):
- CRB2 (crumbs cell polarity complex component 2): involved in, IEA

GO term: ingression involved in gastrulation with mouth forming second
The migration of individual cells into the embryo involved in deuterostomic gastrulation.
Identifier: GO:0055111
Parent terms: is a cell migration involved in gastrulation; part of gastrulation with mouth forming second
